Organism: Caenorhabditis elegans
Source: Alliance of Genome Resources disease annotations
Evidence codes: IEA electronic annotation

Associated genes (1):
- T19D7.6 (LRRcap domain-containing protein): implicated via orthology, IEA based on LRMDA (Hsa)

Disease: oculocutaneous albinism type VII
An oculocutaneous albinism that has material basis in an autosomal recessive mutation of C10orf11 on chromosome 10q22.2-q22.3.
Identifier: DOID:0070100
Synonyms: OCA7; oculocutaneous albinism type 7
Parent terms: is a Nonsyndromic Oculocutaneous Albinism
